# GNG4

Organism: Homo sapiens
Source: miEAA, NPInter mature

microRNAs (4):
hsa-miR-342-3p, hsa-miR-466, hsa-miR-518c-3p, hsa-miR-593-3p
